negative regulation of antifungal innate immune response
Sus scrofa, Gene Ontology annotations

Any process that stops, prevents or reduces the frequency, rate or extent of an antifungal innate immune response.

Identifier: GO:1905035
Synonyms: down regulation of antifungal innate immune response; down-regulation of antifungal innate immune response; downregulation of antifungal innate immune response
Parent terms: is a negative regulation of innate immune response; is a regulation of antifungal innate immune response
Regulates: negatively regulates antifungal innate immune response
Aspect: biological process
Evidence codes: IEA electronic annotation

Genes annotated directly (2):
- FAM3A (FAM3 metabolism regulating signaling molecule A): involved in, IEA
- USP15 (ubiquitin specific peptidase 15): involved in, IEA
